protein kinase inhibitor activity (GO:0004860)
Caenorhabditis elegans, WormEnrichr library Coexpression Predicted GO Molecular Function 2018

Set type: genes predicted for the term from their co-expression with genes already linked to it

Genes (71):
twk-31, nab-1, cwn-1, rabr-1, atgp-1, ceh-20, syd-1, daf-19, suf-1, syg-2, wdr-60, lin-39, cst-1, F47G4.4, hbl-1, ldb-1, unc-129, syd-2, ttyh-1, Y47D3A.1, grdn-1, mig-15, mec-8, aqp-2, hmp-1,
cwn-2, kin-32, egl-46, atf-6, Y105E8B.9, C27F2.10, mps-2, ttx-1, mapk-15, atat-2, tub-1, atf-2, ceh-34, mig-2, dep-1, sfrp-1, rgs-1, tth-1, mkk-4, sym-2, F14B4.1, rhgf-2, unc-3, goa-1, C49H3.3,
klp-11, rbx-2, elt-6, gldi-4, marc-4, abl-1, strm-1, sox-3, osg-1, syd-9, eya-1, tbb-4, ceh-48, rrc-1, Y67D8C.9, ceh-22, efn-2, lsy-2, rga-2, pros-1, BE10.3
